citrate (pro-3S)-lyase activity
Escherichia coli K-12, Gene Ontology annotations

Catalysis of the reaction: citrate = acetate + oxaloacetate.

Identifier: GO:0008815
Synonyms: citrate lyase activity
Parent terms: is a oxo-acid-lyase activity
Aspect: molecular function
Evidence codes: IDA direct assay; IEA electronic annotation

Genes annotated directly (2):
- citE (citrate lyase beta subunit): enables, IEA
- citF (citrate lyase alpha subunit): enables, IEA

Complexes and other annotated entities (1):
- Citrate lyase complex: enables, IDA PMID:3555623
